Organism: Rattus norvegicus
Source: Alliance of Genome Resources disease annotations
Evidence codes: IEA electronic annotation

Associated genes (3):
- Neu1 (neuraminidase 1): implicated via orthology, IEA based on NEU1 (Hsa)
- Lyset (lysosomal enzyme trafficking factor): implicated via orthology, IEA based on lyset (Dre)
- Gnptab (N-acetylglucosamine-1-phosphate transferase subunits alpha and beta): implicated via orthology, IEA based on gnptab (Dre)

Further genes annotated to more specific terms (8):
- Cdc42 (cell division cycle 42)
- Myo5a (myosin VA)
- Gnptg (N-acetylglucosamine-1-phosphate transferase subunit gamma)
- Myo5b (myosin Vb)
- Mcoln2 (mucolipin TRP cation channel 2)
- Mcoln1 (mucolipin TRP cation channel 1)
- Mcoln3 (mucolipin TRP cation channel 3)
- Myo5c (myosin VC)

Disease: mucolipidosis
A lipid storage disease that is characterized by increased storage of carbohydrates and lipids.
Identifier: DOID:0080488
Synonyms: mucolipidoses
Parent terms: is a lipid storage disease
Child terms with annotated genes: mucolipidosis II alpha/beta (1); mucolipidosis III alpha/beta (1); mucolipidosis type IV (3); mucolipidosis III gamma (1); glycoproteinosis (10)
